Organism: Rattus norvegicus
Source: Gene Ontology annotations
Aspect: biological process
Evidence codes: ISO sequence orthology

Genes annotated directly (1):
- Setd4 (SET domain containing 4): involved in, ISO

Further genes annotated to more specific terms (12):
Fgfr2 Fgfr3 Flt3lg Hmga2 Il6 Lef1 Lgals3 Mef2c Mir223 Mir27b Pth Shc1

GO term: regulation of cell proliferation in bone marrow
A process that modulates the frequency, rate or extent of cell proliferation in the bone marrow.
Identifier: GO:0071863
Synonyms: regulation of bone marrow cell proliferation
Parent terms: is a regulation of cell population proliferation
Regulates: regulates cell proliferation in bone marrow
Child terms with annotated genes: positive regulation of cell proliferation in bone marrow (11); negative regulation of cell proliferation in bone marrow (1)
